Organism: Homo sapiens
Source: Orphanet rare diseases and associated genes

Associated genes (1):
- DHS6S1: disease-causing germline mutation(s), PMID:26507665

Disease: North Carolina macular dystrophy
A non-progressive autosomal dominant macular disorder of congenital or infantile onset characterized by loss of central vision, the accumulation of drusen in the macula and atrophy of photoreceptor cells with a variable phenotype at macular examination.
Identifier: ORPHA:75327
Parent terms: is a Rare genetic isolated non-progressive predominantly macular disorder; is a Rare genetic isolated non-progressive predominantly chorioretinal disorder; is a Rare isolated non-progressive predominantly chorioretinal disorder; is a Rare isolated non-progressive predominantly macular disorder
